# congenital dyserythropoietic anemia type IVb

Organism: Xenopus tropicalis
Source: Alliance of Genome Resources disease annotations
Evidence codes: IEA electronic annotation

A congenital dyserythropoietic anemia characterized by neonatal jaundice, hyperbilirubinemia, and severe congenital hemolytic anemia requiring transfusionn and that has material basis in homozygous or compound heterozygous mutation in the KLF1 gene on chromosome 19p13.13.

Associated genes (1):
- LOC101734132 (Krueppel-like factor 1): implicated via orthology, IEA based on KLF1 (Hsa)

Identifier: DOID:0051002
Synonyms: CDAN4B; CDA, type IVb
Parent terms: is a congenital dyserythropoietic anemia
